Transcription factor: ZNF787 (zinc finger protein 787)
Species: Homo sapiens
Database: ChEA3 tissue library, ovary
Content: genes co-expressed with the factor in samples of this tissue

Co-expressed genes (300):
ATAD3A GRWD1 NOC4L RUVBL2 DOHH SLX9 IFRD2 NT5C WDR18 SRM AKT1S1 HSPBP1 MRPL12 SSNA1 ADM5 RRS1 TOMM40 H2AX SF3A2 NCLN PDF SGTA TRIM28 TSR3 LRFN4
MRPS2 RNF126 RECQL4 DUS1L DYNC2I2 ADRM1 CTU1 NICOL1 SIRT6 GFER AURKAIP1 BAX RPL28 RABL6 AP2S1 POLD1 DAZAP1 MAP2K2 CLTB ARHGDIA TMEM250 PGP EIF5A CDC42EP2 ENTR1
PAXX G6PC3 ZNF668 PTBP1 MRPL4 RP11-573D15.1 NOC2L YDJC NUDC HGS UBE2S PKMYT1 ORAI1 MZT2B MRPL23 PUSL1 GPS1 RRP1 MRPS34 NOP53 PERM1 GADD45GIP1 CDT1 SCAND1 CCDC85B
ZMYND19 FBXW5 TMEM115 PTGES2 CLUH EGFL7 EIF3G EXOSC4 NLE1 DDX54 TP53I13 DDX56 RPS19BP1 CDK11B CCDC86 DVL1 PRMT1 SLC52A2 MTA1 MACROD1 RBM14 CLPP B4GALT2 PHB1 CCDC124
SLC25A10 RAB1B SNRNP70 DNLZ NPDC1 TUFM ATP5F1D TCOF1 IRF2BP1 ANTKMT PFN1 RPS2 CLMB PPAN PPM1G SAC3D1 CCDC137 PITX1 CPTP SHISA8 ZNHIT2 NELFB TRAF2 SNAPC2 NFKBIL1
C1orf159 SAPCD2 SNRPA HSF1 ZNF598 BOP1 MYPOP ABHD17A TMUB1 WDR5 SURF6 TSPAN4 HNRNPM PRR7 THOP1 SPOUT1 MXD3 MPDU1 FDX2 RBM42 POLR3H AGPAT2 POLDIP2 STUB1 UBALD1
ENDOG YKT6 MRPL38 DPM2 TMEM161A THAP4 WRAP53 CSNK1G2 TRMT2A OXCT2 CDCA4 EIF3B IPO4 TK1 MBD3 ELAC2 TUBB4B SLC39A3 CISD3 CHLSN CHMP1A RHBDD3 PHF19 CDC20 SLC2A4RG
POLD2 RALY KPTN MTFP1 EPN1 ATP6V0C MCM5 LRRC20 CAMK2N2 BRAT1 BCKDK DPP7 TEAD4 CEP131 TRMT61A TEDC1 ALYREF GIT1 OVCA2 CTC-428G20.1 NPRL3 RPS15 XRCC3 FBXL19 GSK3A
CTDNEP1 LRRC45 C11orf68 PUS1 C19orf25 CTB-50L17.10 HRAS URM1 ZNF408 TAF10 BCAR1 DAPK3 HPCAL1 PRPF19 PYY2 NKX2-8 RABAC1 UBE2SP2 ARFGAP1 RP11-274B21.3 INAFM1 PNPLA2 MYDGF IRAK1 CD320
TRAP1 TWIST2 NAA10 TIMM44 TRMT1 ACOT7 SH3GL1 LIG1 ZNF219 MAZ GAS2L1 TTLL12 TAF6L ECSIT SCRIB POLR2E C19orf73 RPS15P5 MON1A RPS6KA4 SENP3 LMNB2 EMC8 MED22 NCS1
UBTD1 TMEM89 MLST8 ZNF768 C8orf82 SF3B4 CYBA PKN3 TONSL HIRA NOSIP BATF3 GALR2 BORCS6 PLD6 TMEM109 ZNF628 PMPCA COMTD1 ZSWIM9 RP11-104G3.2 PLK1 E2F4 SOCS1 CDC37
EIF4EBP1 MRTO4 SIGMAR1 PPP5C PDAP1 GALK1 SHARPIN MLLT1 PNKP NME1 SPINDOC TMEM259 NME2 STRA13 TMEM160 ADAM15 TUT1 R3HDM4 TRIR SYDE1 PAQR4 RAC3 ZNF581 ARFIP2 SNF8
